microRNA set: MET
Species: Homo sapiens
Database: miEAA, NPInter mature

microRNAs (31):
- hsa-miR-1269a
- hsa-miR-130a-3p
- hsa-miR-130b-3p
- hsa-miR-182-3p
- hsa-miR-186-3p
- hsa-miR-300
- hsa-miR-301a-3p
- hsa-miR-301b-3p
- hsa-miR-31-3p
- hsa-miR-335-3p
- hsa-miR-337-3p
- hsa-miR-34a-3p
- hsa-miR-34b-3p
- hsa-miR-34c-3p
- hsa-miR-3666
- hsa-miR-367-3p
- hsa-miR-374a-3p
- hsa-miR-374b-3p
- hsa-miR-381-3p
- hsa-miR-4295
- hsa-miR-449a
- hsa-miR-449b-3p
- hsa-miR-449c-3p
- hsa-miR-454-3p
- hsa-miR-520g-3p
- hsa-miR-520h
- hsa-miR-545-3p
- hsa-miR-548d-3p
- hsa-miR-595
- hsa-miR-633
- hsa-miR-644a
